Organism: Homo sapiens
Source: miEAA, TransmiR Transcription factors precursor

microRNAs (46):
hsa-mir-5087, hsa-mir-7109, hsa-mir-3677, hsa-mir-1248, hsa-mir-7-3, hsa-mir-5697, hsa-mir-548l, hsa-mir-636, hsa-mir-29c, hsa-mir-148b, hsa-mir-4508, hsa-mir-6877, hsa-mir-1914, hsa-mir-320b-2, hsa-mir-548aw, hsa-mir-4727, hsa-mir-6884, hsa-mir-5089, hsa-mir-5094, hsa-mir-3192, hsa-mir-186, hsa-mir-548d-1, hsa-mir-6769a, hsa-mir-5009, hsa-mir-6766,
hsa-mir-29b-2, hsa-mir-6834, hsa-mir-940, hsa-mir-6799, hsa-mir-6816, hsa-mir-10397, hsa-mir-6505, hsa-mir-12136, hsa-mir-580, hsa-mir-6806, hsa-mir-8075, hsa-mir-4738, hsa-mir-3691, hsa-mir-12119, hsa-mir-760, hsa-mir-4485, hsa-mir-4448, hsa-mir-4730, hsa-mir-647, hsa-mir-6873, hsa-mir-4295

microRNA set: GATAD1
